# PMC9814437-12953 2022 201 MOESM4 ESM.xlsx-Down Pathway2Protein-Gene Name

Organism: Homo sapiens
Source: Enrichr library Rummagene signatures
Set type: gene sets mined from supplementary tables of open-access papers
Resource: https://rummagene.com/

Labelled down (23):
AKT2, ACTN1, TKT, TUBA1C, AACS, ILK, TFRC, RRM2, EHD1, TTF2, PAIP1, ALG5, RRM1, EEF1A2, TARS1, RB1, ARHGDIB, EIF4A1, DNAJA1, G6PD, STAT3, NEDD4L, HSPA4L

Study: PMC9814437
